GO term: nicotinamidase activity
Species: Drosophila melanogaster
Database: Gene Ontology annotations
Description: Catalysis of the reaction: nicotinamide + H2O = nicotinate + NH4+.
Identifier: GO:0008936
Parent terms: is a amidase activity
Aspect: molecular function
Evidence codes: IBA biological aspect of ancestor; IDA direct assay; IEA electronic annotation

Genes annotated directly (1):
- Naam (Nicotinamide amidase): enables, IDA PMID:18678867; IDA (part of NAD+ biosynthetic process via the salvage pathway; occurs in FBbt:00005222; has input nicotinamide; has output nicotinic acid) PMID:36417522; IDA PMID:36476387; IDA PMID:40899884; 2 more
